# Rnf2 (ring finger protein 2)

Organism: Mus musculus
Source: TransmiR v3, literature

Repressed microRNAs (1):
- mmu-mir-29a: C2C12, ChIP, Luciferase reporter assay, GST pull-down assays; PMID 36309571
